Reck
Mus musculus, miEAA, NPInter mature

microRNAs (9):
- mmu-miR-6240
- mmu-miR-302a-3p
- mmu-miR-374b-3p
- mmu-miR-302b-3p
- mmu-miR-294-3p
- mmu-miR-291a-3p
- mmu-miR-295-3p
- mmu-miR-302d-3p
- mmu-miR-568
